Organism: Homo sapiens
Source: Harmonizome dataset Sanger Dependency Map Cancer Cell Line Proteomics
Set type: cell line
Association: gene-cell line associations by differential expression of genes across cell lines
Measurement: protein expression by mass spectrometry

Higher abundance (98):
- TSC2 (TSC complex subunit 2)
- LSG1 (large 60S subunit nuclear export GTPase 1)
- UBE2J1 (ubiquitin conjugating enzyme E2 J1)
- WTAP (WT1 associated protein)
- RCN2 (reticulocalbin 2)
- LYAR (Ly1 antibody reactive)
- HNRNPU (heterogeneous nuclear ribonucleoprotein U)
- MATR3 (matrin 3)
- ZNF512 (zinc finger protein 512)
- LEMD3 (LEM domain containing 3)
- POGZ (pogo transposable element derived with ZNF domain)
- RBP1 (retinol binding protein 1)
- HMCES (5-hydroxymethylcytosine binding, ES cell specific)
- VSNL1 (visinin like 1)
- ZNF638 (zinc finger protein 638)
- SMARCB1 (SWI/SNF related BAF chromatin remodeling complex subunit B1)
- EEFSEC (eukaryotic elongation factor, selenocysteine-tRNA specific)
- BAZ1B (bromodomain adjacent to zinc finger domain 1B)
- CTDSPL2 (CTD small phosphatase like 2)
- ZFR (zinc finger RNA binding protein)
- HNRNPA2B1 (heterogeneous nuclear ribonucleoprotein A2/B1)
- SRSF10 (serine and arginine rich splicing factor 10)
- GGH (gamma-glutamyl hydrolase)
- MBTD1 (mbt domain containing 1)
- ZNF740 (zinc finger protein 740)
- USP9X (ubiquitin specific peptidase 9 X-linked)
- ISG15 (ISG15 ubiquitin like modifier)
- MAFG (MAF bZIP transcription factor G)
- NDUFV1 (NADH:ubiquinone oxidoreductase core subunit V1)
- CBX5 (chromobox 5)
- TPD52L1 (TPD52 like 1)
- CHD6 (chromodomain helicase DNA binding protein 6)
- SIDT1 (SID1 transmembrane family member 1)
- SLTM (SAFB like transcription modulator)
- GNL3 (G protein nucleolar 3)
- PAM16 (presequence translocase associated motor 16)
- TUBGCP4 (tubulin gamma complex component 4)
- PTPRE (protein tyrosine phosphatase receptor type E)
- DPYSL3 (dihydropyrimidinase like 3)
- RBM19 (RNA binding motif protein 19)
- MLEC (malectin)
- OSBPL11 (oxysterol binding protein like 11)
- GTF3C1 (general transcription factor IIIC subunit 1)
- MESTP4 (mesoderm specific transcript pseudogene 4)
- BRD9 (bromodomain containing 9)
- ARID2 (AT-rich interaction domain 2)
- SRP14 (signal recognition particle 14)
- PSIP1 (PC4 and SRSF1 interacting protein 1)
- CLK2 (CDC like kinase 2)
- PARP4 (poly(ADP-ribose) polymerase family member 4)
- BCLAF1 (BCL2 associated transcription factor 1)
- APOB (apolipoprotein B)
- TRA2B (transformer 2 beta homolog)
- CHL1 (cell adhesion molecule L1 like)
- RBM12B (RNA binding motif protein 12B)
- GTF3C5 (general transcription factor IIIC subunit 5)
- ALDH1A1 (aldehyde dehydrogenase 1 family member A1)
- COG5 (component of oligomeric golgi complex 5)
- SRSF3 (serine and arginine rich splicing factor 3)
- CHAMP1 (chromosome alignment maintaining phosphoprotein 1)
- ZMYND8 (zinc finger MYND-type containing 8)
- SFPQ (splicing factor proline and glutamine rich)
- SCAF11 (SR-related CTD associated factor 11)
- HNRNPL (heterogeneous nuclear ribonucleoprotein L)
- SYNCRIP (synaptotagmin binding cytoplasmic RNA interacting protein)
- NDUFB9 (NADH:ubiquinone oxidoreductase subunit B9)
- CCDC59 (coiled-coil domain containing 59)
- SMARCA5 (SNF2 related chromatin remodeling ATPase 5)
- PSPC1 (paraspeckle component 1)
- GTF3C3 (general transcription factor IIIC subunit 3)
- SLC7A1 (solute carrier family 7 member 1)
- QSOX2 (quiescin sulfhydryl oxidase 2)
- ASPA (aspartoacylase)
- RBM4 (RNA binding motif protein 4)
- PHIP (PHIP subunit of CUL4-Ring ligase complex)
- GTF2I (general transcription factor IIi)
- SMAD1 (SMAD family member 1)
- ALDH3A1 (aldehyde dehydrogenase 3 family member A1)
- THSD7A (thrombospondin type 1 domain containing 7A)
- RBM14 (RNA binding motif protein 14)
- SRSF1 (serine and arginine rich splicing factor 1)
- DNAJC19 (DnaJ heat shock protein family (Hsp40) member C19)
- DHX9 (DExH-box helicase 9)
- MGAT5 (alpha-1,6-mannosylglycoprotein 6-beta-N-acetylglucosaminyltransferase)
- SOX2 (SRY-box transcription factor 2)
- RELL1 (RELT like 1)
- HNRNPA0 (heterogeneous nuclear ribonucleoprotein A0)
- KIF14 (kinesin family member 14)
- NDUFS3 (NADH:ubiquinone oxidoreductase core subunit S3)
- POLR3C (RNA polymerase III subunit C)
- NUDT21 (nudix hydrolase 21)
- THRAP3 (thyroid hormone receptor associated protein 3)
- KITLG (KIT ligand)
- SMS (spermine synthase)
- HNRNPH1 (heterogeneous nuclear ribonucleoprotein H1)
- MAD2L2 (mitotic arrest deficient 2 like 2)
- SLC25A4 (solute carrier family 25 member 4)
- ERH (ERH mRNA splicing and mitosis factor)

Lower abundance (96):
ACOT8 ACSL4 ACTL9 ACTN2 AIFM2 AKT1S1 ALMS1 AP1G1 ARID3B ARMC8 ASB6 B2M BCR C18orf63 CAB39 CACNA2D1 CBR3 CD300E CDC50A CHMP4B CRELD2 DNPEP DUSP3 DYNLL1P7 EPN1
EXOC5 FAH GALNT1 GNA11 GNB4 GOLT1B GPX4 HMOX2 HOXB9 HSPB1 IKBIP ITFG1 KLF13 KMT2D KRT75 LENG1 LIG1 LOC100129924 LOC105369345 LTV1 MAP3K20 MAPKAPK5 MED21 METTL3 MICAL1
MST1R MTIF3 MYO1C NAA35 NAALAD2 NAF1 NCOR1 NECAP2 NFATC2IP NHLRC3 NOL3 NOTCH3 NUFIP1 NUMB OPA3 PALS1 PPP1R18 PRKAB1 PSMD10 PSMG1 RAB31 RALB RAVER2 RNF114 RPS6KB1
S100A11 S100A6 SDF2L1 SDHAF3 SLK STAT1 STK39 SUCLG2 SWAP70 TACSTD2 TAPBP TM7SF2 TMEM263 TMEM41B TRIM26 TUB TXLNA UAP1L1 UBE2A XIAP ZMYND11

Gene set: LK-2
cell line derived from Squamous Cell Lung Carcinoma Tumour (Cell Model Passports, SIDM00548)
Link: https://cellmodelpassports.sanger.ac.uk/passports/SIDM00548
